primary coenzyme Q10 deficiency 4
Danio rerio, Alliance of Genome Resources disease annotations

A primary coenzyme Q10 deficiency that has material basis in an autosomal recessive mutation of the ADCK3 gene on chromosome 1q42.13.

Identifier: DOID:0070241
Synonyms: autosomal recessive ataxia due to ubiquinone deficiency; autosomal recessive cerebellar ataxia type 2; autosomal recessive spinocerebellar ataxia 9; COQ10D4; COQ8A-related condition; COQ8A-RELATED DISORDERS
Parent terms: is a coenzyme Q10 deficiency disease; is a autosomal recessive cerebellar ataxia
Evidence codes: IEA electronic annotation

Associated genes (3):
- coq8aa (coenzyme Q8A, genome duplicate a): implicated via orthology, IEA based on COQ8 (Sce), COQ8A (Hsa), Coq8 (Dme), Coq8a (Mmu)
- coq8ab (coenzyme Q8A, genome duplicate b): implicated via orthology, IEA based on COQ8 (Sce), COQ8A (Hsa), Coq8 (Dme), Coq8a (Mmu)
- coq8b (coenzyme Q8B): implicated via orthology, IEA based on COQ8 (Sce), Coq8 (Dme)
